Organism: Mus musculus
Source: SMPDB, Enrichment Map gene sets
Note: members projected from human orthologs

Genes (5):
- Aars2 (alanyl-tRNA synthetase 2, mitochondrial)
- Gpt (glutamic pyruvic transaminase, soluble)
- Agxt (alanine-glyoxylate aminotransferase)
- Pcx (pyruvate carboxylase)
- Mpc1 (mitochondrial pyruvate carrier 1)

Pathway: Primary Hyperoxaluria Type I
Identifier: SMP0000352
